Transcription factor: JUND (JunD proto-oncogene, AP-1 transcription factor subunit)
Species: Homo sapiens
Database: ChEA3 tissue library, lymphatic
Content: genes co-expressed with the factor in samples of this tissue

Co-expressed genes (300):
TSC22D3, DUSP1, DUSP2, ASTL, PTGER4, JUN, PER1, BICD1P1, RP11-779O18.2, DUSP8, RGS1, RTP5, ZDHHC20P1, ZFP36L2, WNT10B, JUNB, CALY, PLCH2, TBX21, WNT1, UBC, AC004985.12, CH507-42P11.8, C17orf107, PHF1,
DUSP5, TSPYL2, NLRP3, PDZD4, KLF2, EGR4, TNFSF9, AREG, YPEL5, ATG2A, RP11-475C16.1, RUNX3, KLF6, ZNF331, TULP2, NSMCE3, CXCR4, MCL1, AC006449.1, AC006449.2, PNMA3, SLC7A5, IER2, METRNL, GZMM,
BTG1, PPP1R15B, RGCC, PBX4, CST7, RP13-93L13.1, TENT5C, TMEM244, FCHSD1, PIGA, ABHD17A, PLK3, ORAI1, TNFAIP3, TRBV10-1, NFKBIZ, KRTAP12-3, SYNGAP1, GRM2, KRTAP16-1, HCG4P5, RPL31P47, RP11-274B21.4, TAGAP, JOSD1,
PIK3IP1, PRDM1, VPS37B, PRR7, GZMH, RP11-335F8.2, CD69, CHKB-CPT1B, POFUT2, DGKQ, LIME1, FTH1P22, SYTL3, EMD, TRAV14DV4, CACNA1I, KLRF1, CRYBG1, CBX3P2, ZNF628, VAMP2, ADGRB1, MRPL10, STRCP1, FOSB,
CROCCP1, TRAV3, ARL4C, TOB1, ZNF831, TMX4, SRSF7, RNF139, PPP1R15A, TERF2IP, TTC16, RASA4CP, MYLIP, RP13-608F4.5, CTB-127M13.1, RP1-34B20.4, KMT5C, PARP8, MAP3K10, BRD2, HCG4, H2BC20P, RPS2P24, IFFO2, ATG4D,
CLK1, SCGB3A1, CHMP4BP1, LMBR1L, TSEN54, TATDN2, ERF, MAGEE1, CCNHP1, CMTM3, S1PR5, MATK, HECA, GZMK, SMAD7, RHOXF1, B3GAT1, SIGIRR, CLDND2, ANKK1, STX5, ANKRD13D, FOXJ1, TRAV35, RP11-686D22.10,
SMIM35, FCRL6, LPAR2, GDPD3, TNK1, TPT1P7, STX16-NPEPL1, PNMA5, DEDD2, PATL2, CSNK1G2, HLA-F, SLC75A1, RP11-274B21.3, MLLT6, CSRNP1, FRS3, TRBV6-8, DTHD1, AKAP8L, TRBV7-6, NLRP1, TGFB1, TRAV4, TRAV27,
RP11-693N9.2, RSAD1, KAT2B, HSPA1B, TRBV6-3, MYBL1, PDCD1, FOSL2, ENC1, AC118758.1, POLG, CTD-2576F9.1, ZNF394, XXCOS-LUCA11.5, HCG4P11, PBXIP1, CRTAM, RASA3, RNF166, RBM38, ASXL1, KIF21B, RP11-261C10.7, RPS2P5, CITED2,
CTB-50E14.5, IL10RA, DNAJB1, RP11-408P14.1, JMJD7-PLA2G4B, GML, KMT2B, CCNH, SIGLEC18P, YPEL1, LMF2, KLRC4, SAP25, BEX5, DNAH1, INTS15, BRD9, HDAC10, ZC3H12A, NAP1L2, ISG20, PKD1P1, RPL4P1, FBXO33, STIMATE-MUSTN1,
CRTC2, PFKFB3, DCAF15, CBX4, BRD1, MINK1, SFI1, RGS2, SIDT1, CD5, PIK3R1, TRBV7-3, MT-CO3, HNRNPA0, PRR14, GNAO1, RP11-34P13.16, TEKTIP1, RPL9P29, TRBV7-9, GALNT12, FGFBP2, EIF4A3, DIP2A, NRBF2P2,
R3HDM4, CH17-8C20.5, FAM229A, REXO1, ZFYVE28, RPS15P9, TRBV6-4, MIGA2, SLC34A1, IGSF8, TAFA1, SOCS1, PRSS53, HSPA1A, RP11-114H7.1, AUTS2, DDX51, RP11-259G18.1, PMAIP1, MARCHF9, FAM131B, ZFP36, LTB4R, NTN5, DENND1C,
CTD-2073O6.1, DASS-161H22.6, RP4-669L17.8, PIP4P1, ATP1A3, IGLV3-13, CHIAP1, RXRB, LRCH4, TNFSF8, OSBPL7, MTND1P27, SLC2A3, CNOT6L, CCL5, TRAV6, NR4A2, CD160, PABPC1P7, ZNF276, CNNM4, ARHGEF1, DNAJB2, RCE1, FOXD2
